# PMC10073109-41467 2023 36967 MOESM4 ESM.xlsx-VENN-RNAseq-down

Organism: Homo sapiens
Source: Enrichr library Rummagene signatures
Set type: gene sets mined from supplementary tables of open-access papers
Resource: https://rummagene.com/

Labelled down (1388):
ADAMTS3, MDH1, CAMK2A, NRBF2, PFKM, POSTN, KLHL18, NOL10, ZNHIT6, PPEF1, DCAF4L2, BTF3, FKBP1A, WDR48, SEC23IP, KIAA1217, ATP5MC2, CCNY, E2F5, UGT2B28, KCNA2, COA3, PRSS35, H2AC7, DRAXIN,
TSC22D3, EIF4B, MRPS10, CFAP300, TNFSF4, EIF2S3, IFT122, UBE2NL, NTRK1, SLC35G1, GTF2H5, NELL1, GFPT2, TDRD9, SLC43A2, ZNF670, RMDN2, PDE5A, MMAB, CFAP97D1, TJP2, ENOX2, RNF125, UGT2B15, MRPS12,
INPP5K, ADGRB1, PTCRA, BICDL1, TPP2, KCTD5, GSTK1, TOMM22, OPRD1, IQCE, STN1, RPL5, RPS13, ACO2, GLUD2, VMAC, MRPL15, YES1, TIMP1, RHOC, CDKN1C, MAB21L3, RPS4X, RPS6, CIAPIN1,
HSD3B1, MTHFS, FAM131B, UNC80, PDE1C, MRPL24, COQ9, TIPARP, HDAC3, HKDC1, GNG5, TOMT, COX7A2L, DRC4, TIGAR, BAIAP2L2, KCTD1, NLE1, KRT27, GTF3A, CCBE1, SETMAR, RPS17, HSD3B2, COX6B1,
FMO4, APEX1, RGR, PPM1J, DOCK8, ERCC1, STXBP6, SAT2, NFKBIE, ITPRIPL2, PELI1, ALDH6A1, RPS10, TSTD2, HTR1F, ACOT11, XPNPEP3, SHISA4, RPL18A, RGL2, HS3ST1, DUSP15, SLC25A15, SSX1, PIERCE1,
PRMT5, POLDIP3, ZNF136, TOX4, AGGF1, RNF152, MRPL44, NAV3, COX8A, TPM4, RTF2, AP2M1, TLE4, METAP2, ITGA1, DUSP2, TMA7B, PDE3B, OSER1, LIPE, THRB, KIFAP3, ASCC2, ACP6, EBF3,
SCRG1, ATG5, ZNF846, PDE7B, PEX19, PLSCR4, CCR1, HPCAL4, TMEM273, ST13P4, ZFAND1, TTLL1, SSX2B, UFSP2, RPL35A, HTRA2, PRKAG1, CFAP68, C1QBP, KRT15, ZMAT3, CTSG, IL18R1, GNAQ, CHRNA6,
DSTN, RPL36AL, ACP3, SAMD15, RUBCNL, GABARAPL2, CIAO1, DEPTOR, FXYD6P3, FGF7, NSF, MRPS18B, MLF1, ETF1, NDUFA11, COPS9, DYNLL1, RETREG3, CFAP263, SRRD, RPS2, ATP2B2, BUD31, KGD4, KARS1,
FARP1, TPRG1L, CTDSP2, KMT5B, CSGALNACT1, ARHGAP25, EDIL3, ZNF880, RSPH3, SNX3, HNRNPA1L2, ANKRD13C, CCT4, RPL26L1, CYP19A1, EIF3B, TNFAIP3, WDR83OS, ST13P5, NUDT21, IFT38, NKAIN4, MORN2, KLK6, PLAG1,
TIMM17A, BTK, CRIP2, HTRA1, TAC4, CADPS2, ABCG2, APOBEC3D, DNAJA2, ECH1, KCNH8, NKIRAS1, MAPK8IP1, BDH2, PPIL3, RIMS2, RNF20, OFD1, APEX2, APBA1, SSX7, NIFK, USP16, ZBTB2, NELFCD,
MYO7A, TCTA, TPD52L2, VMA22, ERI3, RMND1, CNTRL, EFHC1, LOXL3, PFDN4, SNX17, BTG2, FXYD6, GBP1, ENOX1, PSMC4, SSTR2, MAGEA12, NUDT2, CCDC149, EIF5, STX5, TUNAR, ZNF395, EEF1A1,
ZCCHC10, DPYD, LMBR1L, LIN7A, SDHD, CCT8, NDUFA5, RPL26, NUDT11, MAGEA9B, CTBS, TRUB2, UBXN2A, ACTA2, KAT7, MMRN2, YPEL5, NDUFA6, UGT2B17, MAFF, FRG2C, HIGD2B, SSX4B, RAP2C, CDC42EP5,
TIMM50, DDTL, SERF2, ARFIP1, RPS21, UGP2, SSX6P, RASSF5, HSP90AB3P, TTN, DOK1, COPG2, NR1H2, BCL6, TXN2, GIPC3, CYB5D2, SH3BGRL, MRS2, CEP41, RPL7, FAM32A, KALRN, HSPD1, RUVBL1,
SERTAD1, PXYLP1, FCER1G, WDR93, EIF3L, NKX2-5, ONECUT2, MRPL43, UTP23, LRRC34, MT2A, INAFM2, BCL2A1, CTNNA2, SHANK2, MAGEA10, CCDC80, PAIP2, RPL30, DMRT2, KCTD7, RPL7A, USP2, CASP4, CASP5,
PPP2R5C, MAGEA1, ANKRD54, ISCU, HBS1L, KLF15, ZNG1C, TRIM9, RAB4A, RPL29, LRRK2, RIN2, NECAP1, CAMK2N1, HADHB, MAGEA2B, METAP1, SNAI1, GSS, ARHGAP19, ARMCX5, UQCRC2, GTF2E2, CTSK, RPL3,
RPL39, FKBP1C, MAD2L2, TTPAL, KDM1B, XRCC6, HOXA11, TARS3, OTULINL, CCDC141, SORBS1, LRTOMT, CNBP, MMP1, SWSAP1, AHCYL2, JAML, SLC25A39, BCAS2, CCDC74A, MAP1A, CCDC33, RPE65, RPS19, PSMB4,
ELK1, SFMBT1, APIP, FMR1, MAGEA9, NALF2, ATP5F1E, CARNMT1, DNAJB9, BPNT1, CACNB4, IQCH, SDC4, RPLP2, RPL6, SAMD1, TTC8, COX5B, TOMM70, CDIPT, RPGR, MRPS33, MED11, SELENOW, SELENOP,
H2BC13, NBN, APOBEC3F, ATP5F1A, KBTBD4, GAPDHS, HIBCH, CETN2, MRPS27, TSPAN31, TUBB, RPL27, TPPP, ZNF593, SSX9P, HSD17B4, MRPS18A, RPL24, ZNF124, NPM1, CFAP65, DNAJC11, NEK5, F8, S100A13,
LRRC23, UGT2B4, UAP1, LTBP3, MINAR1, NCBP2L, CALD1, USPL1, EEF1A1P5, MIER3, MGAM, SMIM26, UFC1, CCT6A, CCNC, ZNF146, SPACA9, DTD2, TOGARAM1, POLR1D, VIPAS39, INTS13, TPT1P8, VAPA, MRPL10,
MRPL30, SLC25A12, APOBEC3G, SYF2, EXTL2, RPS15A, SMAD1, RPS18, GPRIN3, LFNG, RABGGTB, GABPA, RPS15, PGLS, MRPS21, CDC123, WARS1, MAGEA4, TAMALIN, CIAO2A, TIMM8B, CAMK2D, CTSO, MOK, TPMT,
ADAMTS4, RTN4IP1, ADGRL2, CLBA1, HR, BTBD10, URM1, PCDH18, GTF3C6, UGT2B10, BEX2, SLAIN2, PTPRE, EFCAB7, MATR3, DNAH6, PRLR, NOTUM, CSNK1A1, EIF3E, UGT2B7, COX10, CORO2A, EEF2, PDHA1,
PPP4C, HSP90AB1, PRICKLE1, ECSIT, SFRP4, RPL9, MRPL48, HERC3, DECR1, AP3S1, NMNAT1, CDK20, KRT17, ATF7IP2, APCDD1, MS4A7, MAGEA11, BAK1, SLC25A11, PXDC1, MIA, PAFAH1B2, P3H2, FAM110D, LAP3,
CRYAB, NPAS1, OLFML3, BHLHE22, TXNL4B, RPSA2, FAP, CYCS, EIF4E3, ALDH4A1, DNAJC7, GLRA2, NDUFS3, FGD4, PDE1A, RPS20, PAX9, RPL36, CAPZA2, RRAGD, SECISBP2, THAP12, SSU72, P2RX6, TSPAN15,
DNAH10, UBL7, PNRC1, CISD1, CD52, CHRNA3, INTS10, BTF3L4, CHD4, WDR17, H1-1, FIBP, DNAJC16, MAN1A1, SAR1A, PTCH1, RARG, DUSP9, PAK1IP1, NETO2, COX7B, PLA1A, SYAP1, RPL4, SNX6,
LRRC46, TSPAN11, BFSP1, SOS2, FBXO45, OTUB2, KIAA1755, GGPS1, LRCH2, CADM4, ATP5MGL, PECR, SYT17, KLHDC8A, ADARB1, TRIM24, TMEM132A, EIF2S3B, SAMD13, FAT1, XRN2, DYRK1A, MRPL33, MED18, SCUBE3,
FUNDC2, EIF2A, CFAP73, MICU2, DCBLD1, KLHL12, OLFM1, TMEM132B, CCT2, ZNG1B, NDUFB3, PCBP4, AHCY, FAABTP, HDAC2, ALDH1L1, CD247, ART3, LRRFIP2, RPS3A, IL31RA, PFN4, GOT1, ISLR2, PXDN,
EIF3F, CD1D, FAM184B, IGBP1, INIP, ZC3H15, APOBEC3H, RPL12, SENP7, FAM114A2, DNTTIP1, PAFAH2, STEEP1, MDFI, GBP2, MTCH2, DRC3, SF3B6, CCDC28A, RPL28, NAALAD2, GTF2A2, TIAM1, LTA4H, ASTN2,
NDUFA8, RWDD4, PTP4A3, GNG5B, MAP1LC3A, RAB11A, ZMAT5, ROM1, TRPA1, CTNNAL1, RGS10, COL9A2, FAM174B, CLTA, HIGD2A, CDK7, EIF2D, NCAM2, RPS16, CEMIP, OSBP2, MRGBP, SUMO2, CNPY4, BMX,
HSD17B10, DNAAF11, OAZ1, LURAP1, DCAF4, LIMCH1, RAP1GAP, MRPL9, ZFPM1, PDHB, PARK7, RPS3, NCBP2, RPL10A, RNF150, TRPV4, ATP5F1B, DNAJC30, CHST1, CRACDL, HK1, ETFB, INTS6L, FAM167A, PLXDC2,
EIF3M, MECR, POMP, IGFBP7, RAP1BL, TIE1, TP53INP1, ALDH9A1, TTC1, TP53RK, CTXND1, H1-3, PRMT3, PFKFB2, PLPP4, CD276, MOSPD1, RSL1D1, ATXN7L3B, GAD1, GOLGA7, DCAF13, PPP2R3C, NEK10, ZNF148,
SPART, FUOM, CREBRF, ZNF664, HABP4, SRRM3, GLIPR2, CHURC1, LYRM7, ACO1, PUS3, SPRYD4, FKBP5, RPL14, GRAMD1C, HS3ST5, PINX1, YBEY, ADD1, HOXA10, SERPINB1, HCN1, ZNF878, COL5A3, ZNG1E,
SFXN3, FAM110C, ZNF32, HNRNPA1L3, RASL12, CFAP36, ZMYM5, JPH1, GLO1, PLA2G5, EEIG2, UBL5, SPON2, DNAI4, FAHD2B, CBFB, RCL1, ABHD10, NPHP1, DYNC2LI1, ARPC2, GZF1, TCAIM, COX5A, CCNG1,
PLPP3, TXLNG, BDNF, NCOA4, PJA1, BTBD7, MRM3, PLAAT5, FAM117A, SNURF, STX12, MAPK10, SH3RF1, PPIA, INPP1, LCA5L, NARF, SSX5, FLVCR2, SLC22A3, FRG1, KATNAL2, TTC39C, GFM2, WDR25,
ZNF25, NRAP, ENTHD1, FAM89B, COX4I1, GLRX5, DNAH7, PABPC4, EAPP, TDRD3, ATPAF2, RHOBTB1, ITIH5, DDX49, CELF5, TNFRSF21, MT1X, PLS3, TREM2, NPPC, INSR, PIBF1, GLTP, MRPL20, RRN3,
TMEM151B, CASP1, RPP25L, RPL37, STRAP, PRRX2, TRIM38, TOX, ENPP2, WDR45, NKIRAS2, KLHDC3, EEF1A2, BORCS5, PALS1, MTF1, RPS8, SRF, NHP2, GLUD1, GLT8D1, ACSS3, LYZ, SLC25A3, LARP4B,
SUB1, RPS25, MAOA, DCPH1, FAM13B, COL5A2, TMA7, HMGCL, SNED1, SNRPB2, SETD7, ELAC2, PUM3, GPR19, DDO, RTRAF, IFT52, SMIM10L2A, ACOT13, BAALC, LYPLA2, ADPRH, PTRHD1, MMP15, IFIT3,
CBLB, CALCR, RPL11, FAM13A, PLAAT3, SLC2A10, EPHB3, CAMK4, ALKBH8, ASB11, GPR37, PHB2, THG1L, ZDHHC4, VPS26A, PCMTD1, WDR35, RNF14, NXT1, STRA6, PPP1R14C, ATG101, ATP5F1EP2, PDHX, PCGF1,
TCTN1, GATA2, YBX3, ABI2, CBY1, ZFAND6, PLAGL1, OSCP1, METTL15, MMP8, CAP1, RPL36A, RPS27, PPP1CC, ITGA9, SUPV3L1, GRK5, ANKRD35, MED19, CDH7, DIO2, ZNF654, SNAP23, RPS27A, APOO,
RPSA, UQCRB, KCTD12, PAQR9, ZNF329, SEMA3G, TATDN3, PPA1, RSL24D1, ATXN10, IFT22, TMTC2, TSHZ2, MTMR14, FAHD2A, PSMD10, BZW1, NBR1, TENT5A, CFAP57, UNC13A, TF, SNRPD3, NANP, UQCR10,
RCN1, NKD1, CHIC1, HK2, RGS16, FGFR4, MRPL47, VAMP4, CPSF3, SF3A3, DCX, MAGEA8, UBALD2, IDH3B, DUSP14, FAM149A, NRXN2, MAP7D3, RPL32, ATP5MG, GBP3, CD5L, ACAT1, TMEM59, EPHA3,
TAF9, KIF9, VDAC2, RPS6KA3, CCDC39, HNRNPA1, EHD1, FAM222A, ZYX, WDR77, TEX30, RPS11, UQCRHL, ARL8B, UBE2W, PDGFD, PFDN5, ATP7B, CDH19, CCNB1IP1, S100PBP, GNAS, TNC, MCU, MRPS35,
RPS29, DEDD, ING3, DCAF10, UBA52, PTPN13, OST4, MIPEP, EXOC3, CCT3, MTHFD2, TXNDC9, NR4A1, CLMP, SARDH, ABRAXAS1, PLPBP, TINF2, KCNA3, SFT2D2, ID1, FLT1, COMMD6, IMPDH2, CFAP418,
ARHGEF6, NDUFAF8, RNF130, SLC16A9, PRADC1, APRT, SATB1, ARAP3, UBE2N, RPGRIP1L, BLTP3B, TUSC2, ELOB, LRP2, SGPL1, DHX32, RHOA, SYNE1, PPP1CA, CACNA1H, PMP2, UQCRH, ATP5PB, LIAS, INTS9,
INTU, AKR7L, RPS26, ENSA, SMIM10L2B, APOBEC3B, TRNP1, LCP1, LACTB2, SSX4, ANAPC11, IPO7, ZFAND2B, ERF, RNASEL, SELENON, FGF13, ZBTB25, MLIP, PDCD2, TBC1D12, TAF7, RAP1B, GEMIN6, SMIM30,
TRMT10C, AKR7A2, ACADSB, MSC, QRSL1, PRKG1, ADORA2B, TGS1, ATP5MJ, CMTM3, RBM18, ETFRF1, ERRFI1, RP9, MMS19, HIPK3, ARHGEF9, VSX1, RPL21, GABPB2, CDH2, DIRAS1, EIF3K, SYP, TLR4,
DSTYK, RPL23, ZCCHC17, OSBPL8, MTERF1, ADAMTS6, RGS5, MYPN, RPL22, IFT46, PCDH7, OAF, TOMM40L, SNU13, TERF2IP, BBS2, SLC18B1, NDUFA3, SMIM10, CACYBP, NDUFB5, AKR7A3, TAF12, NSA2, PCTP,
CCDC74B, TMX4, MED7, NAA20, MRAP2, TEX9, PRUNE2, BBS12, CFI, PXK, MTFR1L, COX6C, GUF1, B3GAT1, UMAD1, FHL1, RPF2, KIRREL2, MAGEA6, TCEAL8, ACTN2, IGBP1C, PIGA, BRK1, SLC43A1,
HBE1, PRELID3B, PPIL6, NRTN, SSX2, ARMH4, POLR3G, ITIH6, REG3G, SEMA7A, PRDX6, MCCC1, FLRT2, SAMD5, RPL19, VPS25, DCAF6, MRPL21, SCIN, LYRM1, RACK1, EIF3I, ABITRAM, ATP5F1C, AMER1,
MAGEA3, STK11IP, FRG2, JCAD, HAT1, APOA2, HAUS4, UNC5B, RPL18, CIBAR1, BLCAP, ABAT, SLC4A4, NUDT10, MAGEA2, SSX8P, SYT12, CNN2, ZNG1F, SENP8, FAM217B, EIF3D, NDUFA12, GART, RBMX2,
ID3, LZTFL1, KLHL20, ARF5, SULF1, EIF2B1, NINJ1, NDUFAB1, FBN2, SIX6, TMEM9B, EMD, CASK, CEP57, RPS5, ELL2, IFT43, METTL15P1, MYOZ1, CPA2, PRDX5, SPA17, ATP6V1D, PHAX, RRN3P2,
RLF, SNX2, NDUFA2, CD82, DLX3, GRIA4, PLA2G7, MLX, RPS26P11, POLR2G, RPS23, DBNDD1, MFAP3, QPRT, FOLH1, DENR, HAVCR2, COL27A1, SPATC1L, CINP, THOC7, ST13, DCAF4L1, LETMD1, AKR1A1,
CRISPLD2, RAP1A, GABRA5, BEX1, SPEF2, PAFAH1B3, FAM13C, UBB, ZNG1A, SNRPN, TCP1, BCHE, HMOX1, SLC40A1, C5, IFT20, SETD3, GLIPR1, TOR1A, FRG2B, PLGRKT, PSMB3, TPT1, GID8, PPP2R2B,
SSX3, NDUFAF4, OSGIN2, NOP53, FOLH1B, GNG2, DNAI3, RPL8, GPX1, DDT, STX18, DMD, PGF, FAHD1, NCALD, SKP1, RPS7, ELOVL4, POU4F3, SMAP2, ALCAM, ABCA12, OR51B4, UGT2B11, PPIE,
ATP5PF, KRCC1, DPH5, DPCD, NT5C1A, COQ5, FCRLB, KBTBD3, ATP5PD, RABL3, M1AP, WNT5A, CARD19, CRKL, GPX4, SPOP, ZMYND15, VSIG10L, SP4, CSDE1, ZBTB1, MAGI2, SNCB, HPGD, ATOX1,
SLC25A20, ALKBH5, SH3BGRL3, NDUFS2, BCL10, CHRM5, RNF185, IL20RA, SAMM50, PLA2R1, GREB1L, RPL13, GIMAP8, FAM89A, ZCRB1, COA4, RPL13A, YTHDF2, NTRK3, STARD8, DAP3, AR, TGFBI, ANKRD31, CHP1,
ADAMTS2, KRT23, ELMO2, LDHB, COX7C, BTRC, EIF3H, BEX3, MAFB, MAGED2, CRBN, DCAF11, DOP1B

Study: PMC10073109
